Organism: Homo sapiens
Source: DGIdb

Targets (37):
- ABCB1 (ATP binding cassette subfamily B member 1): NCI, PharmGKB
- AMACR (alpha-methylacyl-CoA racemase): PharmGKB
- APC (APC regulator of Wnt signaling pathway): JAX-CKB
- ASIC1 (acid sensing ion channel subunit 1): blocker; GuideToPharmacology
- COMT (catechol-O-methyltransferase): PharmGKB
- CXCL8 (C-X-C motif chemokine ligand 8): TTD
- CXCR1 (C-X-C motif chemokine receptor 1): TTD
- CXCR2 (C-X-C motif chemokine receptor 2): TTD
- CYP19A1 (cytochrome P450 family 19 subfamily A member 1): NCI
- CYP1A2 (cytochrome P450 family 1 subfamily A member 2): DTC, NCI, PharmGKB
- CYP2C19 (cytochrome P450 family 2 subfamily C member 19): DTC
- CYP2C8 (cytochrome P450 family 2 subfamily C member 8): PharmGKB
- CYP2C9 (cytochrome P450 family 2 subfamily C member 9): DTC
- CYP2D6 (cytochrome P450 family 2 subfamily D member 6 (gene/pseudogene)): DTC
- CYP3A4 (cytochrome P450 family 3 subfamily A member 4): DTC, PharmGKB
- CYP3A5 (cytochrome P450 family 3 subfamily A member 5): PharmGKB
- DDIT3 (DNA damage inducible transcript 3): NCI
- FAAH (fatty acid amide hydrolase): PharmGKB
- HPGD (15-hydroxyprostaglandin dehydrogenase): NCI
- IFNG (interferon gamma): NCI
- NOS1 (nitric oxide synthase 1): PharmGKB
- NOS2 (nitric oxide synthase 2): PharmGKB
- NOS3 (nitric oxide synthase 3): PharmGKB
- OPRM1 (opioid receptor mu 1): PharmGKB
- PIK3CA (phosphatidylinositol-4,5-bisphosphate 3-kinase catalytic subunit alpha): CIViC
- PTGER1 (prostaglandin E receptor 1): NCI
- PTGER4 (prostaglandin E receptor 4): NCI
- PTGS1 (prostaglandin-endoperoxide synthase 1): inhibitor; ChEMBL, DTC, GuideToPharmacology, PharmGKB, TEND, TdgClinicalTrial
- PTGS2 (prostaglandin-endoperoxide synthase 2): inhibitor; ChEMBL, GuideToPharmacology, TEND, TTD, TdgClinicalTrial
- SLC5A8 (solute carrier family 5 member 8): inhibitor; GuideToPharmacology
- TARDBP (TAR DNA binding protein): DTC
- UGT1A3 (UDP glucuronosyltransferase family 1 member A3): PharmGKB
- UGT1A9 (UDP glucuronosyltransferase family 1 member A9): PharmGKB
- UGT2B17 (UDP glucuronosyltransferase family 2 member B17): PharmGKB
- UGT2B4 (UDP glucuronosyltransferase family 2 member B4): PharmGKB
- UGT2B7 (UDP glucuronosyltransferase family 2 member B7): PharmGKB
- VHL (von Hippel-Lindau tumor suppressor): NCI

Compound: IBUPROFEN, SODIUM SALT
